# atypical hemolytic-uremic syndrome

Organism: Homo sapiens
Source: Alliance of Genome Resources disease annotations
Evidence codes: IAGP association of genotype and phenotype; IDA direct assay; IEA electronic annotation; IEP expression pattern; IMP mutant phenotype

A complement deficiency that is characterized by mechanical hemolytic anemia, thrombocytopenia, and renal dysfunction.

Associated genes (9):
- THBD (thrombomodulin): implicated, IAGP PMID:19625716; IAGP; IAGP PMID:20595690
- CFI (complement factor I): implicated, IAGP; IAGP PMID:15173250
- CFB (complement factor B): implicated, IAGP PMID:20513133; IAGP PMID:17182750; IAGP
- CFH (complement factor H): implicated via orthology, IEA based on Cfh (Mmu), Cfh (Rno) | implicated, IAGP; IAGP PMID:17517971; IMP PMID:17517971; 3 more | marker, IEP PMID:9811382
- CFHR1 (complement factor H related 1): implicated, IAGP PMID:23243267; IAGP
- C3 (complement C3): implicated, IAGP PMID:20513133; IAGP
- CFHR3 (complement factor H related 3): implicated, IAGP
- CD46 (CD46 molecule): implicated, IAGP PMID:20513133; IAGP PMID:17914026; IAGP PMID:20595690; 1 more | marker, IEP PMID:16353080
- ADAMTS13 (ADAM metallopeptidase with thrombospondin type 1 motif 13): marker, IEP PMID:12640381

Shown not to apply (1):
- THBD : not implicated, IAGP PMID:19625716

Identifier: DOID:0080301
Synonyms: atypical hemolytic-uremic syndromes; FAMILIAL ATYPICAL HEMOLYTIC-UREMIC SYNDROME; Nonenteropathic HUS; Non Shiga Like Toxin Associated HUS; Non Stx Hus
Parent terms: is a hemolytic-uremic syndrome; is a complement deficiency
